OR1M1 (Homo sapiens): relations recorded in curated interaction databases

OR1M1 interacts with ANKLE2 (BioGRID) [PMID 33961781]; ANXA5 (BioGRID) [PMID 33961781]; ATF6B (BioGRID) [PMID 33961781]; BMPR1A (BioGRID) [PMID 33961781]; C1orf43 (BioGRID) [PMID 33961781]; DCAKD (BioGRID) [PMID 33961781]; E2F8 (BioGRID) [PMID 33961781]; EDEM1 (BioGRID) [PMID 33961781]; FGFR1 (BioGRID) [PMID 33961781]; FNDC3A (BioGRID) [PMID 33961781]; FNDC3B (BioGRID) [PMID 33961781]; FZD2 (BioGRID) [PMID 33961781]; GOLGA2 (BioGRID) [PMID 33961781]; GUCY1B1 (BioGRID) [PMID 33961781]; LRP10 (BioGRID) [PMID 33961781]; NBAS (BioGRID) [PMID 33961781]; OSBPL5 (BioGRID) [PMID 33961781]; OSBPL8 (BioGRID) [PMID 33961781]; PKMYT1 (BioGRID) [PMID 33961781]; SNX14 (BioGRID) [PMID 33961781]; STX5 (BioGRID) [PMID 33961781]; TYW1 (BioGRID) [PMID 33961781]; UFL1 (BioGRID) [PMID 33961781]; ZCCHC9 (BioGRID) [PMID 33961781].